Organism: Sus scrofa
Source: Gene Ontology annotations
Aspect: molecular function
Evidence codes: IEA electronic annotation

Genes annotated directly (2):
- VIPR1 (vasoactive intestinal peptide receptor 1): enables, IEA
- ADCYAP1R1 (ADCYAP receptor type I): enables, IEA

GO term: pituitary adenylate cyclase-activating polypeptide receptor activity
A G protein-coupled receptor that interacts with pituitary adenylate cyclase-activating polypeptide.
Identifier: GO:0001634
Synonyms: PACAP receptor; pituitary adenylate cyclase activating polypeptide receptor; pituitary adenylate cyclase activating protein receptor activity; pituitary adenylyl cyclase activating protein receptor activity
Parent terms: is a G protein-coupled receptor activity
